# PMC9528698-NIHMS1835045-supplement-Supp Table 31.Xlsx-Control TTN-Gene TTN

Organism: Homo sapiens
Source: Enrichr library Rummagene kinases
Set type: gene sets mined from supplementary tables of open-access papers
Resource: https://rummagene.com/

Genes (347):
A2M, ACTA2, ACTB, ADAMTS6, ADGRE2, ADGRE5, ADH1A, ADH1B, ADH1C, AGT, AK5, AKR1C1, AKR1C2, AKR1C3, AKR1C4, ANGPTL1, ANXA1, AP2M1, APOD, APOE, APOL1, APOL2, ARFRP1, ARL16, ARRDC3,
ASRGL1, ATP2C2, ATP6V1F, ATRAID, B4GALNT3, BANK1, BMPER, C1GALT1C1, C1R, C2CD4B, C7, CADM2, CALCRL, CAV1, CAV2, CAVIN3, CBR1, CCDC196, CCDC85B, CCDC9B, CCL2, CCND1, CD34, CD63, CDC25B,
CDH13, CEACAM1, CEACAM5, CEACAM6, CEACAM7, CFD, CHODL, CITED2, CLEC14A, CLIC1, CLNK, COXFA4L2, CSF1, CSRP2, CST3, CTSB, CXCL12, CXCL17, CYBC1, CYGB, DACH1, DAD1, DARS2, DCN, DDX39A,
DOK5, DPM3, DYSF, EBNA1BP2, ECM1, EFNB1, EFR3B, EHD1, EMCN, EMP3, ENAH, ENO1, EPHA3, ERH, ERP29, ESR1, ESR2, ETS2, FAAP20, FABP4, FABP5, FABP5P3, FADS3, FAM167B, FEZ2,
FKBP14, FKBP2, FTL, FUOM, GABRR2, GADD45GIP1, GALE, GASK1B, GIMAP4, GIMAP7, GLOD4, GNAI1, GNG11, GPAA1, GPRC5B, GRID2, GRIK1, GRINA, GSS, GSTK1, GSTP1, GUCY1A2, H1-0, H2AJ, H2AZ1,
HIC1, HIGD1B, HLX, HMCN1, HNRNPA0, HRCT1, HSP90B1, HSP90B2P, HTATIP2, ICAM1, IFI27, IFI27L1, IFI27L2, IFIT2, IFITM2, IFITM3, IGFBP5, IGFBP7, INHBA, INO80D, IQCK, ISCA2, ISOC1, JAK3, JTB,
KCNJ1, KDR, KITLG, LACTB2, LAP3, LGALS3, LPAR6, LRRC9, LY96, LYSMD2, M6PR, MAGEH1, MAP3K8, MCRS1, MEGF11, MEOX1, MEST, MGP, MICOS10-NBL1, MMRN2, MOB4, MRPL28, MRPS14, MRPS34, MYCT1,
MYH6, MYL6, MYLIP, NAGLU, NBL1, NDUFA12, NFE2L3, NMI, NOP10, NOVA1, NPC2, NR2F2, NR5A2, NRN1, NUDT14, NUPR1, OCIAD2, OLFML2A, PCBP1, PDIA4, PEX10, PFN1, PIK3C2G, PIM3, PLA1A,
PLET1, PLK2, PLS3, PNRC1, POLR2M, PPIA, PPIB, PPP1R14A, PPP1R3B, PPP1R3C, PRB1, PRB2, PRB3, PRB4, PRDX1, PRH1, PRH2, PRRG2, PRXL2A, PRXL2C, PSAP, PSEN2, PSG1, PSG3, PSG4,
PSG6, PSG7, PSG8, PSG9, PSMA4, PSMC5, PTGER4, PTGES2, PTMA, PTP4A3, PYURF, PZP, RAB13, RABAC1, RAMP3, RANBP1, RASSF9, RBP1, RBX1, RCN1, REEP2, RGS16, RGS5, RHBDD3, RHBDL2,
RNASE1, RNF181, RNF212B, RPL11, RPL13A, RPL18, RPL3, RPLP0, RPLP0P6, RPLP1, RPLP2, RPS14, RPS15, RPS18, RPS25, RPSA, RPSA2, S100A10, S100A11, S100A4, S100A6, SAT2, SCPEP1, SDF2L1, SELE,
SELENOK, SELENOM, SEMA3A, SERPINB1, SERPINF1, SERPINH1, SFXN3, SH3BGRL3, SLC25A21, SLC26A2, SLC29A1, SLC39A1, SLC3A2, SLC47A1, SLC47A2, SLC52A1, SLC52A2, SMIM29, SNCG, SNRPG, SNRPGP15, SPARC, SPHK1, SREBF1, SSR4,
SULT1A1, SULT1A2, SULT1A3, SULT1A4, SUMF2, SYF2, SYNE2, TBX3, TCEAL1, TCEAL9, TEX14, TIMP1, TINAGL1, TLNRD1, TM4SF1, TMEM108, TMEM160, TMEM161A, TMEM178A, TMEM26, TMEM47, TMEM88, TMSB4X, TNFSF10, TPP1,
TRIB2, TRIML2, TSPO, TSPYL1, TSPYL6, TSSC4, TUBA1B, TUBB, TXN, UBE2J1, UBXN8, VAMP5, VCAM1, VEPH1, VIM, VSIR, XKR4, ZFAND2B, ZFP36L2, ZNF281, ZNF428, ZNF608

Study: PMC9528698
